angiotensin maturation
Danio rerio, Gene Ontology annotations

The process leading to the attainment of the full functional capacity of angiotensin by conversion of angiotensinogen into mature angiotensin in the blood.

Identifier: GO:0002003
Parent terms: is a peptide hormone processing; part of regulation of angiotensin levels in blood
Aspect: biological process
Evidence codes: IBA biological aspect of ancestor

Genes annotated directly (2):
- ace (angiotensin I converting enzyme (peptidyl-dipeptidase A) 1): involved in, IBA
- enpep (glutamyl aminopeptidase): involved in, IBA
